Organism: Homo sapiens
Source: GenCC gene-disease validity submissions

Genes (1):
- ASXL3 (ASXL transcriptional regulator 3): definitive (autosomal dominant, Illumina) PMID:23383720 PMID:26647312; strong (autosomal dominant, Labcorp Genetics (formerly Invitae)) PMID:23383720 PMID:25131622; supportive (autosomal dominant, Orphanet) PMID:23383720; strong (autosomal dominant, G2P) PMID:23383720 PMID:24044690; 1 more

Disease: Bainbridge-Ropers syndrome
Identifier: MONDO:0014205
